GO term: tRNA-dihydrouridine20 synthase activity
Species: Rattus norvegicus
Database: Gene Ontology annotations
Description: Catalysis of the reaction: a 5,6-dihydrouracil20 in tRNA + NAD(P) = H+ + a uracil20 in tRNA + NAD(P)H.
Identifier: GO:0102264
Parent terms: is a tRNA dihydrouridine synthase activity
Aspect: molecular function
Evidence codes: IEA electronic annotation; ISO sequence orthology

Genes annotated directly (1):
- Dus2 (dihydrouridine synthase 2): enables, IEA; ISO
